Organism: Drosophila melanogaster
Source: FlyEnrichr library GO Molecular Function 2018
Set type: genes annotated to a Gene Ontology molecular function

Genes (59):
- Blimp-1 (Blimp-1)
- CG1024 (uncharacterized protein)
- CG11398 (uncharacterized protein)
- CG12071 (uncharacterized protein)
- CG12236 (uncharacterized protein)
- CG12299 (uncharacterized protein)
- CG1233 (uncharacterized protein)
- CG15011 (uncharacterized protein)
- CG1529 (uncharacterized protein)
- CG1965 (uncharacterized protein)
- CG31224 (uncharacterized protein)
- CG32767 (uncharacterized protein)
- CG42741 (uncharacterized protein)
- CG43347 (uncharacterized protein)
- CG4360 (uncharacterized protein)
- CG43689 (uncharacterized protein)
- CG7691 (uncharacterized protein)
- CG7987 (uncharacterized protein)
- CG9932 (uncharacterized protein)
- CHES-1-like (Checkpoint suppressor 1-like)
- chn (charlatan)
- cwo (clockwork orange)
- dpn (deadpan)
- dsf (dissatisfaction)
- dsx (doublesex)
- E(spl)m3-HLH (Enhancer of split m3, helix-loop-helix)
- E(spl)m5-HLH (Enhancer of split m5, helix-loop-helix)
- E(spl)m7-HLH (Enhancer of split m7, helix-loop-helix)
- E(spl)m8-HLH (Enhancer of split m8, helix-loop-helix)
- E(spl)mbeta-HLH (Enhancer of split mbeta, helix-loop-helix)
- E(spl)mdelta-HLH (Enhancer of split mdelta, helix-loop-helix)
- E(spl)mgamma-HLH (Enhancer of split mgamma, helix-loop-helix)
- E2f2 (E2F transcription factor 2)
- eg (eagle)
- en (engrailed)
- esg (escargot)
- FoxK (Forkhead box K)
- Gsc (Goosecoid)
- Hey (Hairy/E(spl)-related with YRPW motif)
- hry (hairy)
- Kdm4A (Lysine demethylase 4A)
- Kdm4B (Lysine demethylase 4B)
- kni (knirps)
- knrl (knirps-like)
- Max (Max)
- pho (pleiohomeotic)
- phol (pleiohomeotic like)
- pros (prospero)
- Rbf (Retinoblastoma-family protein)
- Rbf2 (Retinoblastoma-family protein 2)
- Sidpn (similar to Deadpan)
- stc (shuttle craft)
- Su(H) (Suppressor of Hairless)
- svp (seven up)
- tio (tiptop)
- tsh (teashirt)
- ttk (tramtrack)
- ush (u-shaped)
- vri (vrille)

Gene list: transcriptional repressor activity, RNA polymerase II core promoter proximal region sequence-specific binding (GO:0001078)
